Organism: Rattus norvegicus
Source: Gene Ontology annotations
Aspect: biological process
Evidence codes: IEA electronic annotation; ISO sequence orthology

Genes annotated directly (2):
- Lipa (lipase A, lysosomal acid type): acts upstream of or within, ISO
- Mdk (midkine): involved in, IEA; ISO

GO term: defecation
The expulsion of feces from the rectum.
Identifier: GO:0030421
Parent terms: is a excretion; is a digestive system process
